# KIF3A

Organism: Homo sapiens
Source: Enrichr library BioPlex 2017
Set type: proteins that physically interact with the named protein or belong to its complex
Resource: http://bioplex.hms.harvard.edu/

Genes (40):
ACP3, ALOX15B, ANXA8, APTX, ARL8A, ATG9B, CALHM4, CASP1, DSG4, DTNBP1, DUSP14, EXOC3, H3-3B, HENMT1, HEPHL1, KIF3B, KIF3C, KIFAP3, KIFBP, LRRC15, LYG2, LYPLA2, MAP1LC3B2, MFHAS1, PADI3,
PI4K2A, PKP1, PKP3, PLCD1, PREP, RGS20, SELENBP1, SERPINB5, SSX2, STN1, TNFRSF8, TRIM29, TYW3, VSIG8, ZNF785
